# ribonucleoside triphosphate phosphatase activity

Organism: Candidozyma auris
Source: Gene Ontology annotations
Aspect: molecular function
Evidence codes: IEA electronic annotation

Catalysis of the reaction: a ribonucleoside triphosphate + H2O = a ribonucleoside diphosphate + H+ + phosphate.

Genes annotated directly: enables, IEA (99):
- CJI97_000039
- CJI97_000092
- CJI97_000097
- CJI97_000116
- CJI97_000167
- CJI97_000190
- CJI97_000355
- CJI97_000442
- CJI97_000476
- CJI97_000479
- CJI97_000480
- CJI97_000576
- CJI97_000645
- CJI97_000659
- CJI97_000661
- CJI97_000706
- CJI97_000825
- CJI97_000836
- CJI97_000898
- CJI97_000964
- CJI97_001128
- CJI97_001162
- CJI97_001266
- CJI97_001320
- CJI97_001348
- CJI97_001481
- CJI97_001498
- CJI97_001501
- CJI97_001521
- CJI97_001551
- CJI97_001589
- CJI97_001635
- CJI97_001933
- CJI97_001968
- CJI97_001995
- CJI97_002232
- CJI97_002366
- CJI97_002377
- CJI97_002385
- CJI97_002503
- CJI97_002554
- CJI97_002560
- CJI97_002566
- CJI97_002600
- CJI97_002619
- CJI97_002669
- CJI97_002672
- CJI97_002728
- CJI97_002759
- CJI97_002777
- CJI97_002869
- CJI97_003054
- CJI97_003244
- CJI97_003398
- CJI97_003413
- CJI97_003434
- CJI97_003541
- CJI97_003582
- CJI97_003707
- CJI97_003738
- CJI97_003846
- CJI97_003850
- CJI97_003856
- CJI97_003880
- CJI97_003890
- CJI97_003905
- CJI97_004125
- CJI97_004129
- CJI97_004136
- CJI97_004162
- CJI97_004192
- CJI97_004347
- CJI97_004357
- CJI97_004383
- CJI97_004464
- CJI97_004483
- CJI97_004494
- CJI97_004510
- CJI97_004516
- CJI97_004602
- CJI97_004730
- CJI97_004842
- CJI97_004948
- CJI97_004997
- CJI97_005016
- CJI97_005038
- CJI97_005117
- CJI97_005128
- CJI97_005250
- CJI97_005270
- CJI97_005274
- CJI97_005340
- CJI97_005501
- CJI97_005513
- CJI97_005519
- CJI97_005535
- CJI97_005547
- CJI97_005559
- CJI97_005561

Further genes annotated to more specific terms (175):
B9J08_003361, B9J08_001461, CJI97_005702, B9J08_004721, B9J08_000435, CJI97_002754, B9J08_000969, B9J08_001939, B9J08_005115, CJI97_000300, B9J08_000818, B9J08_005418, B9J08_005044, B9J08_004970, PMR1, B9J08_004294, MDR1, B9J08_001141, CJI97_003337, B9J08_001258, B9J08_004504, B9J08_004338, B9J08_001136, B9J08_005190, B9J08_002399,
CJI97_003907, B9J08_004108, CJI97_003040, CJI97_000288, B9J08_000287, B9J08_002009, B9J08_005186, B9J08_000223, CJI97_003742, B9J08_003663, CJI97_002279, CJI97_000216, B9J08_000018, B9J08_003172, B9J08_004850, B9J08_002126, B9J08_005166, B9J08_002823, B9J08_005258, B9J08_002173, B9J08_001271, B9J08_004446, CJI97_000431, CJI97_001943, CJI97_004171,
B9J08_001581, CJI97_003295, CJI97_004051, CJI97_000087, B9J08_002618, CJI97_003961, CJI97_003320, B9J08_001899, B9J08_002346, B9J08_004147, CJI97_001872, B9J08_000960, B9J08_001297, B9J08_001105, B9J08_005478, B9J08_005033, CJI97_003520, B9J08_003774, B9J08_001442, CJI97_005114, B9J08_003832, B9J08_002088, CJI97_004210, B9J08_004913, B9J08_004524,
CDR4, B9J08_003778, B9J08_000912, B9J08_000705, B9J08_003892, B9J08_000092, B9J08_000264, CJI97_003402, B9J08_002193, B9J08_003610, B9J08_004992, CJI97_001749, CJI97_003672, B9J08_000573, B9J08_004579, CJI97_000103, CJI97_002688, CJI97_002827, B9J08_005452, CJI97_004037, CJI97_004127, CJI97_003313, CJI97_004928, B9J08_004932, B9J08_005430,
B9J08_001338, B9J08_000187, B9J08_001893, B9J08_004430, CJI97_005039, B9J08_003834, RAD51, B9J08_000659, CJI97_005705, CJI97_002435, B9J08_001842, B9J08_003894, B9J08_002232, B9J08_004231, B9J08_004319, CJI97_004871, CJI97_001830, B9J08_003262, CJI97_002911, B9J08_000979, B9J08_000924, CJI97_002879, B9J08_002212, B9J08_002424, CJI97_004953,
B9J08_003896, CJI97_001504, CJI97_003683, CDR2, RAS1, CJI97_003505, CJI97_003436, B9J08_000032, CJI97_001429, B9J08_000880, B9J08_005341, B9J08_002607, B9J08_003189, B9J08_005042, B9J08_003467, STE6, B9J08_001774, B9J08_003828, B9J08_002615, B9J08_004853, CJI97_003177, B9J08_003808, B9J08_004344, CJI97_004295, B9J08_002675,
B9J08_004766, B9J08_002388, CJI97_001021, CJI97_000270, B9J08_002146, B9J08_003771, B9J08_001704, B9J08_002491, CJI97_001560, SNQ2, B9J08_005436, B9J08_000657, B9J08_000175, CJI97_001958, B9J08_004726, B9J08_003323, B9J08_003327, B9J08_002855, B9J08_004452, B9J08_001724, B9J08_003338, CDR1, CJI97_003202, CJI97_004873, CJI97_002661

Identifier: GO:0017111
Synonyms: NTPase activity
Parent terms: is a pyrophosphatase activity
Child terms with annotated genes: GTPase activity (73); ATP hydrolysis activity (139)
